# autosomal dominant intellectual developmental disorder type FRA12A

Organism: Homo sapiens
Source: Alliance of Genome Resources disease annotations
Evidence codes: IAGP association of genotype and phenotype

An autosomal dominant intellectual developmental disorder that has material basis in heterozygous expanded CGG repeat in the 5-prime untranslated region of the DIP2B gene on chromosome 12q13.

Associated genes (1):
- DIP2B (DIP2 acetate--CoA ligase B (putative)): implicated, IAGP

Identifier: DOID:0061049
Synonyms: intellectual disability, FRA12A type; mental retardation, FRA12A type
Parent terms: is a autosomal dominant intellectual developmental disorder; is a chromosomal disease
